Gene list: Sevoflurane
Species: Homo sapiens
Database: Harmonizome dataset DrugBank Drug Targets
Description: An ether compound having fluoromethyl and 1,1,1,3,3,3-hexafluoroisopropyl as the two alkyl groups. (Chemical Entities of Biological Interest Ontology, CHEBI_9130)
Link: http://www.drugbank.ca/drugs/DB01236
Set type: drug
Association: protein-drug associations by manual literature curation
Measurement: association by literature curation

Genes (25):
ALB, ATP2C1, ATP5F1D, CYP2A6, CYP2B6, CYP2E1, GABRA1, GABRA2, GABRA3, GABRA4, GABRA5, GABRA6, GABRB1, GABRB2, GABRB3, GABRD, GABRE, GABRG1, GABRG2, GABRG3, GABRP, GABRQ, GLRA1, GRIA1, KCNA1
